GO term: RNA 5'-cap (guanine-N7)-methylation
Species: Danio rerio
Database: Gene Ontology annotations
Description: The process whereby a guanine in 5-cap is methylated at the N7 position of guanine.
Identifier: GO:0106005
Parent terms: is a RNA (guanine-N7)-methylation; part of 7-methylguanosine RNA capping
Aspect: biological process
Evidence codes: IEA electronic annotation

Genes annotated directly (1):
- rnmt (RNA (guanine-7-) methyltransferase): involved in, IEA
